Organism: Homo sapiens
Source: Enrichr library PFOCR Pathways 2023
Set type: genes read from a pathway figure of a published paper
Resource: https://pfocr.wikipathways.org/

Genes (10):
- CCL12
- CCL2 (C-C motif chemokine ligand 2)
- CXCL8 (C-X-C motif chemokine ligand 8)
- MYD88 (MYD88 innate immune signal transduction adaptor)
- NOD2 (nucleotide binding oligomerization domain containing 2)
- TLR1 (toll like receptor 1)
- TLR2 (toll like receptor 2)
- TLR4 (toll like receptor 4)
- TLR5 (toll like receptor 5)
- TNF (tumor necrosis factor)

Set: PMC4396743 F7
Study: PMC4396743
